Organism: Drosophila melanogaster
Source: FlyEnrichr library GO Biological Process 2018
Set type: genes annotated to a Gene Ontology biological process

Genes (54):
Arl8, asp, BubR1, Cam, Cap-D3, Cap-G, Cap-H2, CG12782, Chro, cid, DCTN1-p150, eff, glo, glu, HP1D3csd, HP1e, HP1Lcsd, HP6, JIL-1, Kdm5, Lis-1, mad2, Mi-2, mre11, MRG15,
Msh6, nbs, Nipped-B, Nup133, Nup154, Oxp, Parp1, pzg, Rad23, rad50, Rae1, rhi, Skadu, Smn, solo, spel1, spoon, Su(var)2-10, Su(var)2-HP2, Su(var)205, Su(var)3-9, SuUR, tefu, Top2, vtd,
XNP, Xpac, Xrp1, Yeti

Gene set: chromosome organization (GO:0051276)
